Organism: Homo sapiens
Source: MSigDB 2026.2.Hs, GO biological process

Members (389):
CFC1, KIAA0319, DAND5, LEFTY2, ARID4A, NOTCH1, ACVR1C, GDF9, NUP93, CDKN1C, UBE2O, GDF6, CRB2, USP9X, ING2, ING1, BMP4, MIR145, MAP3K7, FNTA, MIR23A, PDPK1, HDAC2, LTBP1, MIR204,
ERFE, SPRED1, MIR199B, MIR30A, WNT1, TGFB2, SOSTDC1, POU5F1, MIR214, MIR21, CDH5, BMP15, MIR27A, TMEM100, ELAPOR2, MIR17, SKOR1, EP300, BMP8B, ZNF703, MIR27B, MIR146A, MIR424, ZNF423, SNX25,
SCUBE3, MIRLET7B, CRKL, PALS1, RUNX2, MIR183, CLDN5, MIR323A, GDF5, DKK1, SIN3A, DKK3, MIR98, UCMA, BAMBI, SMAD9, SMAD5-AS1, GDF1, ZYX, TMEM53, MIR18A, STUB1, GOT1, SCX, SMAD6,
NOMO1, CRIPTO, AMH, MIR100, HIPK2, DACT2, RBBP7, SPART, SMAD5, MIR20A, PTPRK, FLCN, MIRLET7G, TGFB1, SFRP4, SMAD1, ARID4B, HES5, SPRED2, SKI, NOMO3, SMAD4, KDR, TNFAIP6, LDLRAD4,
LRP2, TGFBR1, SPRED3, MIR93, PBLD, JAK2, GPR155, PSG9, OVOL2, LEMD3, BMP8A, MIR205, CCN3, RNF111, SACK1G, MIR106A, CHRD, SCUBE2, AMHR2, GIPC1, MAGI2, ECSIT, SMAD7, CUL1, ATF2,
PEG10, ADAMTSL2, PTK2, FKBP1A, OGT, SUDS3, ZEB2, ACVR2A, HFE, WWTR1, MIR26A1, FMOD, NBL1, FBN2, ZNF451, SAP130, IL17F, GLCE, BMPR1A, HDAC1, MIR30B, INHBB, MIR29B1, VASN, DLX5,
CD109, ILK, SULF1, FBN1, MSTN, COL3A1, ITGA3, ARK2C, MIR490, BMP7, TGFB1I1, LTBP4, CDH3, ZMIZ1, FST, HSP90AB1, PMEPA1, MICOS10-NBL1, CHRDL1, INHBC, RBPMS, CEP128, GREM1, CIDEA, SLC2A10,
MIR498, LEFTY1, SH2B1, BMP3, NOG, HTRA3, CRIPTO3, PXN, INHA, GDF3, TGFBR3, IGSF1, BECN1, MIR372, APPL1, BMP10, TSC22D1, COL1A2, MIR181A2, ACVR2B, PPP1R8, SKP1, LRRC32, MYOCD, MIR101-1,
STRAP, SNW1, JUN, MIR199A1, ADAM17, AKAP3, PPARG, EID2, UBE2D3, FKBP8, BMP6, AKAP11, BMPER, CER1, PIN1, FOXD1, FOLR1, SIRT1, CITED2, MIR520C, TET1, CFC1B, SINHCAF, SOST, PPM1A,
RGMB, SKIL, PRMT1, FAM89B, SPI1, MIR125B1, HPGD, EMILIN1, AKAP4, FOXH1, FURIN, TWSG1, SORL1, ENG, MIR302B, MIR212, CREB1, LTBP2, NUMA1, XIAP, LATS2, MAP1LC3A, TBX20, NLK, SAP30,
PPARA, SDCBP, TMEM119, MIR130A, SPRY2, MIR140, RBPJ, FBXL15, ITGB5, MIR342, FERMT2, USP15, TTK, DLX3, NCLN, MIR483, CREBBP, CHRDL2, MTMR4, XBP1, THBS1, NGLY1, SLC39A5, GATA4, PRDM16,
ID1, HTRA4, TGFB3, ACVRL1, CCN1, NFIA, TFAP2B, DLX1, BRMS1, TRIM33, STAT3, TGFBR2, GLG1, KCP, GDF10, INHBA, BCL9L, NKX2-1, ASPN, PCSK6, BRMS1L, ACVR1B, MIR26B, SMAD2, RGCC,
TGFBRAP1, MIR195, INHBE, MIR302C, ADISSP, SMURF2, BMPR2, GCNT2, MAPK3, LRP1, DUSP22, MIR885, HIVEP1, SPRY1, DAB2, GREM2, MIR497, MIR9-1, FSTL3, VEPH1, LTBP3, VWC2, PARP1, ZFYVE9, MIR19B1,
MIRLET7A1, SMURF1, SOX11, ACVR1, PDCD4, MIR142, ZBTB7A, CILP, SMAD3, NODAL, LATS1, GDF15, TGFBR3L, MIR15B, WFIKKN1, DDX5, FOS, NREP, GDF7, STK11, SRC, BMP5, RBX1, LRG1, APPL2,
RBPMS2, INTS9, USP9Y, SNX6, FERMT1, FSHB, MIR376C, ARRB2, MEGF8, MIR210, MEN1, BMPR1B, GDF11, HJV, GDF2, BMP2, ADAM9, CSNK2B, WFIKKN2, RGMA, SHH, CRIM1, CITED1, SKOR2, UBE2D1,
CDKN2B, NRROS, ATOH8, IL17RD, VWC2L, RBBP4, MIR361, SCUBE1, MIR373, MIR19A, CAV1, MIRLET7F1, SAP30L, HSPA1A

Set: GOBP_CELL_SURFACE_RECEPTOR_PROTEIN_SERINE_THREONINE_KINASE_SIGNALING_PATHWAY
cell surface receptor protein serine/threonine kinase signaling pathway
Exact source: GO:0007178
